positive regulation of collagen fibril organization
Sus scrofa, Gene Ontology annotations

Any process that activates or increases the frequency, rate or extent of collagen fibril organization.

Identifier: GO:1904028
Synonyms: positive regulation of collagen fibril organisation; positive regulation of fibrillar collagen organization; up regulation of collagen fibril organisation; up regulation of collagen fibril organization; up regulation of fibrillar collagen organization; up-regulation of collagen fibril organisation
Parent terms: is a positive regulation of extracellular matrix organization; is a regulation of collagen fibril organization
Regulates: positively regulates collagen fibril organization
Aspect: biological process
Evidence codes: IEA electronic annotation

Genes annotated directly: involved in, IEA (4):
COLGALT1 EFEMP2 RB1 TNXB
